Organism: Mus musculus
Source: Mouse Genome Informatics, Mammalian Phenotype annotations of single-gene genotypes

Genes whose perturbation gives this phenotype (3):
- Abcc6 (ATP-binding cassette, sub-family C member 6): Abcc6<tm1Jfk>/Abcc6<tm1Jfk> PMID:16135817
- Enpp1 (ectonucleotide pyrophosphatase/phosphodiesterase 1): Enpp1<asj>/Enpp1<asj> PMID:23798568
- Ube3b (ubiquitin protein ligase E3B): Ube3b<Gt(RRJ142)Byg>/Ube3b<Gt(RRJ142)Byg> PMID:23200864

Phenotype: calcified retina
pathologic deposition of calcium salts in the retina
Identifier: MP:0006188
Parent terms: is a retina deposits; is a calcified intraocular region
